Organism: Danio rerio
Source: Alliance of Genome Resources disease annotations
Evidence codes: IEA electronic annotation

Associated genes (1):
- vps45 (vacuolar protein sorting 45 homolog): implicated via orthology, IEA based on VPS45 (Hsa)

Disease: severe congenital neutropenia 5
A severe congenital neutropenia characterized by neutropenia and neutrophil dysfunction, a lack of response to G-CSF, life-threatening infections, bone marrow fibrosis, and renal extramedullary hematopoiesis that has material basis in homozygous or compound heterozygous mutation in the VPS45 gene on chromosome 1q21.2.
Identifier: DOID:0112132
Synonyms: congenital neutropenia-bone marrow fibrosis-nephromegaly syndrome; congenital neutropenia-myelofibrosis-nephromegaly syndrome; SCN5; severe congenital neutropenia 5, autosomal recessive; VPS45 deficiency
Parent terms: is a severe congenital neutropenia; is a autosomal recessive disease
